Disease: CHILD syndrome
Species: Xenopus laevis
Database: Alliance of Genome Resources disease annotations
Description: A syndrome characterized by congenital hemidysplasia, ichythyosiform erythrodema, and limb defects that has material basis in heterozygous mutation in the NSDHL gene on chromosome Xq28.
Identifier: DOID:0111822
Synonyms: CHILD nevus; congenital hemidysplasia with ichthyosiform erythroderma and limb defects; congenital hemidysplasia with ichthyosiform nevus and limbs defects; unilateral ichthyosiform erythroderma, with ipsilateral malformations, especially absence deformity of limbs
Parent terms: is a autosomal recessive congenital ichthyosis; is a X-linked dominant disease; is a syndrome; is a Congenital Limb Deformities; is a Multiple Abnormalities
Evidence codes: IEA electronic annotation

Associated genes (2):
- nsdhl.L (NAD(P) dependent 3-beta-hydroxysteroid dehydrogenase NSDHL L homeolog): implicated via orthology, IEA based on NSDHL (Hsa)
- nsdhl.S (NAD(P) dependent 3-beta-hydroxysteroid dehydrogenase NSDHL S homeolog): implicated via orthology, IEA based on NSDHL (Hsa)
